# cortical collecting duct cell

Organism: Homo sapiens
Source: Harmonizome dataset TISSUES Text-mining Tissue Protein Expression Evidence Scores
Set type: tissue
Association: protein-tissue associations from automated text-mining of biomedical literature
Measurement: association by text-mining

The cortical collecting ducts receive filtrate from multiple initial collecting tubules and descend into the renal medulla to form medullary collecting ducts. (BRENDA Tissue and Enzyme Source Ontology, BTO_0004537)

Genes (104):
RCCD1, SCNN1G, SCNN1A, PRSS8, AQP2, SGK1, PKD1, NR3C2, SCNN1B, CNKSR3, NEDD4L, PKD1P6, PRKD1, CDC42BPB, KCNJ1, ZNF692, HSD11B2, SUCNR1, CLMN, SGK3, SNX27, RHBG, MYO5C, TRPV5, DNAH8,
CAPZB, NCKAP1, UBE2E3, RAB11B, ARPC2, CFTR, P2RY2, ARHGEF2, SLC4A9, AVP, PIGN, SLC5A4, RAB43, KNG1, UCHL3, IFT88, SCIN, ACTR2, MLPH, ACTB, ZFP36L1, ICMT, ACTG1, KCNJ16, GPLD1,
TBC1D4, PALS1, GIT1, TRPV4, CUL5, YWHAB, CAPN1, KCNJ4, TLK2, RHCG, YWHAE, PPARG, HSD11B1, PKLR, WNK1, ZFYVE9, ATP11A, PLD1, DBN1, NR3C1, DAB2, SLC9A3, HSP90AB1, FXYD5, CASR,
SLC3A1, NEDD4, DMBT1, CLOCK, UBC, RPS27A, VEGFB, KAT5, NFAT5, KCNE1, UBB, S100A6, PKD2, PLD2, KCNJ10, ZBTB16, MYO5A, UBE2S, NPPA, UMOD, SLC26A4, PKM, UBE2K, AQP5, RHCE,
GPC3, IKBKB, NFKBIA, ELAVL1
